Disease: Severe muscular hypotonia
Species: Homo sapiens
Database: DisGeNET, all sources
UMLS: C1839630
Class: Finding

Score 0.1 to 0.3 (75):
- ABAT (4-aminobutyrate aminotransferase)
- ACTA1 (actin alpha 1, skeletal muscle)
- KIF1A (kinesin family member 1A)
- BMP4 (bone morphogenetic protein 4)
- FKTN (fukutin)
- GCH1 (GTP cyclohydrolase 1)
- GRIN1 (glutamate ionotropic receptor NMDA type subunit 1)
- IGHMBP2 (immunoglobulin mu DNA binding protein 2)
- ITPA (inosine triphosphatase)
- LMNA (lamin A/C)
- MPZ (myelin protein zero)
- MTM1 (myotubularin 1)
- MYL1 (myosin light chain 1)
- NEB (nebulin)
- NDUFS6 (NADH:ubiquinone oxidoreductase subunit S6)
- PEX1 (peroxisomal biogenesis factor 1)
- PEX6 (peroxisomal biogenesis factor 6)
- PEX10 (peroxisomal biogenesis factor 10)
- PEX12 (peroxisomal biogenesis factor 12)
- PEX13 (peroxisomal biogenesis factor 13)
- PEX14 (peroxisomal biogenesis factor 14)
- PEX19 (peroxisomal biogenesis factor 19)
- PEX2 (peroxisomal biogenesis factor 2)
- PEX5 (peroxisomal biogenesis factor 5)
- SLC25A1 (solute carrier family 25 member 1)
- SMN1 (survival of motor neuron 1, telomeric)
- SMN2 (survival of motor neuron 2, centromeric)
- VAMP1 (vesicle associated membrane protein 1)
- TBCD (tubulin folding cofactor D)
- TBCE (tubulin folding cofactor E)
- TPM3 (tropomyosin 3)
- TTN (titin)
- UBA1 (ubiquitin like modifier activating enzyme 1)
- PEX3 (peroxisomal biogenesis factor 3)
- SLC25A12 (solute carrier family 25 member 12)
- PEX11B (peroxisomal biogenesis factor 11 beta)
- DPM2 (dolichyl-phosphate mannosyltransferase subunit 2, regulatory)
- AIFM1 (apoptosis inducing factor mitochondria associated 1)
- LARGE1 (LARGE xylosyl- and glucuronyltransferase 1)
- TRIP4 (thyroid hormone receptor interactor 4)
- ZNHIT3 (zinc finger HIT-type containing 3)
- PEX16 (peroxisomal biogenesis factor 16)
- SPEG (striated muscle enriched protein kinase)
- KLHL41 (kelch like family member 41)
- POMT1 (protein O-mannosyltransferase 1)
- B4GAT1 (beta-1,4-glucuronyltransferase 1)
- BICD2 (BICD cargo adaptor 2)
- PIGN (phosphatidylinositol glycan anchor biosynthesis class N)
- POMT2 (protein O-mannosyltransferase 2)
- ASCC1 (activating signal cointegrator 1 complex subunit 1)
- SEPSECS (Sep (O-phosphoserine) tRNA:Sec (selenocysteine) tRNA synthase)
- CCDC174 (coiled-coil domain containing 174)
- PIGG (phosphatidylinositol glycan anchor biosynthesis class G (EMM blood group))
- RMND1 (required for meiotic nuclear division 1 homolog)
- FKBP14 (FKBP prolyl isomerase 14)
- POMGNT1 (protein O-linked mannose N-acetylglucosaminyltransferase 1 (beta 1,2-))
- PEX26 (peroxisomal biogenesis factor 26)
- CCDC88A (coiled-coil and HOOK domain protein 88A)
- VPS11 (VPS11 core subunit of CORVET and HOPS complexes)
- LMOD3 (leiomodin 3)
- MFF (mitochondrial fission factor)
- TBC1D24 (TBC1 domain family member 24)
- SPTBN4 (spectrin beta, non-erythrocytic 4)
- SLC39A8 (solute carrier family 39 member 8)
- FKRP (fukutin related protein)
- CARS2 (cysteinyl-tRNA synthetase 2, mitochondrial)
- SRD5A3 (steroid 5 alpha-reductase 3)
- GPT2 (glutamic--pyruvic transaminase 2)
- PNPT1 (polyribonucleotide nucleotidyltransferase 1)
- TBCK (TBC1 domain containing kinase)
- KLHL40 (kelch like family member 40)
- B3GALNT2 (beta-1,3-N-acetylgalactosaminyltransferase 2)
- IBA57 (iron-sulfur cluster assembly factor IBA57)
- MYMK (myomaker, myoblast fusion factor)
- TTN-AS1 (TTN antisense RNA 1)
